Organism: Aspergillus nidulans FGSC A4
Source: Gene Ontology annotations
Aspect: cellular component
Evidence codes: IBA biological aspect of ancestor; IEA electronic annotation

Genes annotated directly (2):
- ANIA_00874 (polynucleotide adenylyltransferase PAP1): part of, IEA
- bimG: part of, IEA

Genes annotated directly: part of, IBA (6):
- fip1
- ANIA_04799 (RNA-binding protein)
- ysh1
- ANIA_01456 (RNA-processing protein PTA1)
- cft1
- ANIA_06074 (putative polyadenylation factor subunit CstF64)

Genes annotated directly: part of, IBA; IEA (4):
ANIA_03082, pfs2, ssuA, yth1

GO term: mRNA cleavage and polyadenylation specificity factor complex
A multisubunit complex that binds to the canonical AAUAAA hexamer and to U-rich upstream sequence elements on the pre-mRNA, thereby stimulating the otherwise weakly active and nonspecific polymerase to elongate efficiently RNAs containing a poly(A) signal.
Identifier: GO:0005847
Parent terms: is a mRNA cleavage factor complex
